Organism: Homo sapiens
Source: ChEA3 tissue library, breast
Content: genes co-expressed with the factor in samples of this tissue

Co-expressed genes (300):
SLC25A36P1 NYX C10orf62 RP11-20P5.2 CICP7 RP5-998G20.1 OR7A18P IMP3P1 AC068831.12 POM121L10P CTD-2555K7.3 IZUMO1R OR2P1P RP11-345P4.11 DUSP8P2 AC114814.2 FGFR3P1 DMRTB1 RP11-548K12.7 U51561.1 ACNATP RPSAP34 ACTL7B DPEP3 SHC1P1
NPAP1P6 DAGLB OR10H1 GAPDHP45 AC138035.3 AC093166.2 KRT8P19 BMS1P8 MTND2P17 RP4-562J12.1 OR51S1 R3HDM4 ADAMTSL1 RPSAP66 TMEM17 MRPS21P2 SPMAP1 KRT74 CLRN2 FGF6 PEAK3 ZNF555 AC002523.1 AC006130.4 RP1-159M24.1
OR4A4P ECM1P2 IL17B GNAT1 UGT2A2 CAPZA3 SLC4A9 MARK2P17 LY6L KRT27 GYG1P1 PURA RP1-169K13.3 PHOX2B OR2L1P OR4B1 AC097523.1 AC062016.2 DRD3 NUS1P3 GLUD1P3 CH507-236L23.5 IFNLR1 RP11-963H1.1 UBBP3
RP11-420L9.2 RPL34P29 TAAR2 RP11-570J4.2 LA16C-60H5.7 RP11-351O2.2 DMC1 IFNA10 POU5F1P6 GGTA2P BCAR1P2 AC104131.1 SERPINA2 LHFPL1 TAS1R2 LGI3 OR4G4P KRTAP4-5 FATE1 SPATA31F2P AC111200.7 GLTPD2 RP11-344N17.6 RP11-959I15.1 CCN6
OR6J1 GAPDHP23 CTDP1 DMRTA2 RP11-548K12.6 AC006022.4 RP11-6B19.3 RP11-29B11.5 AF238378.7 PLPP4 KRTAP5-5 OR1A1 RP13-672B3.5 TMEM229A RRP7A CICP19 TNRC18P2 POM121L4P ASIC2 KRTAP10-3 MRGPRX3 NTSR2 RP11-417B4.3 MPC1L HMGB3P7
IGHVII-78-1 RP11-424C20.2 TMEM235 LL22NC03-80A10.6 ALG1L15P RP11-395C3.1 RP11-810H18.1 RUFY3 CST13P SLAMF1 HIGD1AP14 AC013399.3 CDNF GPR83 ZAN REG1B LCN9 GLUD1P2 SFPQP1 AQP2 ULBP2 OR4A42P KIR2DL2 MAGEA10 RP11-116B19.2
SERPINH1P1 OR2T27 CBFA2T2 AC104308.2 SALL4P6 DNAJB1P1 MAG MTCO1P52 RP11-457I16.4 AC010240.3 TMEM97P1 RPL18AP16 ATOH7 RPSAP15 RP11-492D6.3 TEX55 AC005722.4 RBM8B GRAMD4P6 RP11-1360M22.2 SMAD4 IL3 KRTAP4-1 ADAD1 POM121L6P
BPIFB4 DUSP8P1 GLT6D1 GAPDHP21 CACTIN RPP25L ZNF274 MUC17 SSTR4 DENND1C CAPN14 RP11-368P15.1 RFKP2 FKBP11 R3HDML CTC-295J13.3 NR1H3 KCNT2 GOLGA2P4 TTBK1 IGKV2D-18 ATP4A OR2L2 NKX2-3 PGA5
RP11-356C4.6 AL022345.10 GAPDHP48 RP11-24M17.5 LCE1F OR7A1P AF196972.4 ZSCAN20 PTP4A1P3 CRLF2 SIGLEC12 LIPM RIBC1 SF3B5 HNRNPA1P39 RP11-335G20.7 RP11-404G16.2 ZNF415 PRSS36 TOMM40L CD2 HMGN1P2 ZNF71 PDE4C OR8G1
ZMYND15 CCDC12 RP13-93L13.2 DEFA5 AC005336.5 PHYHIPL NF1P12 VRTN SSX6P SNX18P9 HLA-J OR2A7 RP11-267M23.6 OPN4 NKX2-6 CTD-2200P10.1 AC009518.2 RP11-791G16.4 PRR13P3 MROH7-TTC4 CTD-2160D9.1 RP11-409K20.7 TRIM49D2 MTCO2P9 OR51H2P
ETHE1 HSD3BP1 MYLKP1 CLUHP3 SSTR5 GKN1 C1orf174 OR6C2 OR7E158P FOXP3 RP13-444K19.1 IMP3 OR52B6 MUC22 ZSCAN5B SLC38A5 KIR2DP1 KLF2P1 OR2A5 OR10H2 POU2F3 CRYGN RPSAP40 HOXD11 GBX2
LSM3P3 CTBP2P2 RP13-279N23.2 MEP1AP4 KIF4CP RP11-864J10.2 SLC25A6P1 KRTAP4-9 MNX1 IGHVII-53-1 RP11-72I8.2 CLDN19 CEND1 OR1S2 BARHL1 SIGLEC21P SH2D5 CRYGEP RP5-903E17.2 RP11-416K24.1 ERICH4 SLC36A3 IL36A RP3-341D10.1 RP11-480N24.4

Transcription factor: FOXL2 (forkhead box L2)
